Organism: Homo sapiens
Source: Rat Genome Database disease ontology annotations
Evidence codes: IAGP association of genotype and phenotype

Genes annotated directly (1):
- LEMD2 (LEM domain nuclear envelope protein 2): IAGP from OMIM; IAGP from ClinVar PMID:26788539

Disease: cataract 46 juvenile-onset
A cataract that has material basis in homozygous mutation in the LEMD2 gene on chromosome 6p21.
Identifier: DOID:0110243
Synonyms: cataract, Hutterite type; CTRCT46; juvenilae cataract Hutterite type; juvenile cataract, Hutterite type; juvenile-onset cataract-46 with or without arrhythmic cardiomyopathy
Parent terms: is a autosomal recessive disease; is a cataract
